Gene list: PRKCI
Species: Homo sapiens
Database: Harmonizome dataset PhosphoSitePlus Substrates of Kinases
Description: protein kinase C, iota. This gene encodes a member of the protein kinase C (PKC) family of serine/threonine protein kinases. The PKC family comprises at least eight members, which are differentially expressed and are involved in a wide variety of cellular processes. This protein kinase is calcium-independent and phospholipid-dependent. It is not activated by phorbolesters or diacylglycerol. This kinase can be recruited to vesicle tubular clusters (VTCs) by direct interaction with the small GTPase RAB2, where this kinase phosphorylates glyceraldehyde-3-phosphate dehydrogenase (GAPD/GAPDH) and plays a role in microtubule dynamics in the early secretory pathway. This kinase is found to be necessary for BCL-ABL-mediated resistance to drug-induced apoptosis and therefore protects leukemia cells against drug-induced apoptosis. There is a single exon pseudogene mapped on chromosome X. [provided by RefSeq, Jul 2008] (NCBI Entrez Gene Database, 5584)
Link: http://www.ncbi.nlm.nih.gov/gene/5584
Set type: kinase
Association: substrate-kinase associations from low-throughput or high-throughput phosphoproteomics data
Measurement: association by data aggregation

Genes (18):
- AICDA (activation induced cytidine deaminase)
- BAD (BCL2 associated agonist of cell death)
- CDK7 (cyclin dependent kinase 7)
- CTTN (cortactin)
- ECT2 (epithelial cell transforming 2)
- EZR (ezrin)
- FBXW7 (F-box and WD repeat domain containing 7)
- GLI1 (GLI family zinc finger 1)
- IRAK1 (interleukin 1 receptor associated kinase 1)
- LLGL1 (LLGL scribble cell polarity complex component 1)
- LLGL2 (LLGL scribble cell polarity complex component 2)
- MAPT (microtubule associated protein tau)
- MARK2 (microtubule affinity regulating kinase 2)
- MARK3 (microtubule affinity regulating kinase 3)
- PARD6A (par-6 family cell polarity regulator alpha)
- RIC8A (RIC8 guanine nucleotide exchange factor A)
- RPS6KB2 (ribosomal protein S6 kinase B2)
- SMARCD3 (SWI/SNF related BAF chromatin remodeling complex subunit D3)
